microRNA set: NBR1
Species: Homo sapiens
Database: miEAA, miRTarBase mature

microRNAs (4):
hsa-miR-17-5p, hsa-miR-92a-3p, hsa-miR-615-3p, hsa-miR-18a-3p
